Gene list: superficial stratum of OB
Species: Mus musculus
Database: Enrichr library Allen Brain Atlas
Set type: genes expressed above or below the brain average in a brain structure
Resource: http://www.brain-map.org/

Up-regulated or higher (301):
Abca1, Abca12, Abcb10, Abcd3, Ablim3, Acvr2b, Adamts19, Adcy8, Adgrf4, Akap13, Aldob, Alk, Alx3, Ankdd1b, Ankrd34c, Ankrd60, Ano4, Antxrl, Apoa1, Apold1, Aqp7, Art1, Arvcf, Asb9, Atf7,
Bcl3, Best2, Bicc1, Bpifb4, Btg4, C11ORF65, C11ORF84, C12ORF73, C14ORF180, C15ORF27, C21ORF91, C2ORF82, C3ar1, Cacng5, Capn13, Capn6, Casp2, Ccin, Ccl11, Ccl24, Ccl25, Cd38, Cd79b, Cd93, Cdc14a,
Cdh4, Cdhr1, Cep57l1, Chml, Cimap1c, Cldn5, Cldn7, Clptm1l, Cnn3, Col22a1, Col24a1, Col9a2, Colec12, Cpa6, Csn2, Ctbp2, Ctdsp1, Cxcr1, Cxcr4, CYP21A2, CYP2J2, Dennd2b, Derl3, Dlx2, Dmbx1,
Dnajc5g, Dntt, Dock10, Dock7, Dpp4, Dusp2, Egf, Elf1, Eomes, Fabp7, Fam135a, Fam184a, Fbln2, Fbxl7, Fcer1g, Fcgr2b, Fgf8, Fgr, Fhit, Filip1l, Foxd4, Frzb, Fstl5, Galm, Gcnt1,
Gdpd4, Ggps1, Gjd2, Gnai3, Gng4, Gngt1, Got1l1, Gpsm1, Gstcd, Gucy2f, Guf1, Hadh, Hey2, Heyl, Hgd, Hormad1, Hspb3, Ifitm3, Ifna4, Il13ra2, Il17d, Il1b, Il1rn, Inhba, Iqck,
Irx4, Islr, Itga6, Itgam, Jarid2, Kank3, Kcnb2, Kctd21, Klk12, Kpna7, Lad1, Lama3, Lancl3, Lcat, Lgr5, Lgr6, Lhfpl2, Lhfpl3, Lix1, Lrch2, Lrp4, Lrrc1, Lrrc55, Ly86, Lypd4,
Map3k1, Mcoln3, Med8, Med9, Mitf, Mmd2, Mmp25, Mpeg1, Mrgprg, Mtor, Myorg, Nav1, Nfkbil1, Nmb, Npffr2, Nrarp, Nrtn, Nt5c2, Nt5e, Ntn4, Nudt16, Nuf2, Nyx, Odam, Omp,
Opn1mw, Or10w1, Or13a1, Or1q1, Or4d6, Or4q3, Or9q1, Ormdl1, Osr2, Otop2, P2ry12, Padi4, Pax6, Pcbp3, Pcdha6, Pcdhb5, Pdgfd, Pfn4, Pitpnm3, Pkn2, Pknox1, Plin1, Plin2, Pnmt, Pnrc2,
Ppfibp1, Ppm1j, Ppp3cc, Prdm14, Prim1, Prkaa2, Prkg2, Prss27, Prss57, Ptx4, Pwp1, Pygm, Rab20, Rasa2, Rasa4, Raver2, Reg3g, Rgr, Rgsl1, Rhobtb3, Ripor3, Rnf183, Robo4, Rps27l, Sack1b,
Sall1, Sall3, Scara5, Scn10a, Scyl2, Sdr42e1, Sebox, Sec61b, Sema3c, Senp7, Serpinb12, Slc16a8, Slc18a1, Slc22a13, Slc25a29, Slc2a4, Slc30a10, Slc67a2, SLCO1B3, Slf1, Sntb1, Sp8, Spmap2l, Stxbp3, Syap1,
Syk, Syt10, Tab1, Tbx2, Tbx6, Tgfbr1, Th, Thbs2, Tle2, Tlr1, Tlr2, Tmem117, Tmem168, Tmem176b, Tmem229a, Tnfaip2, Tnfaip8, Tnfrsf13c, Tnfrsf19, Tnip3, Trdn, Trem2, Trp53inp1, Tspan15, Tspan32,
Tspan4, Ttc28, Tulp3, Txnrd3, Uba7, Ugt2a1, Vamp7, Vsig2, Vsig8, Vtn, Vwa1, Wdhd1, Wnt3, Wnt6, Wnt7a, Xrcc3, Zdhhc18, Zfp36l2, Zfp516, Zfp786, Zfp82, Zfp865, Zkscan14, Zkscan5, ZNF14,
ZNF729

Down-regulated or lower (300):
Abca2, Abca3, Abhd14b, Ablim2, Acsl1, Acta1, Actr2, Actr3, Adam15, Adam23, Adgrl3, Adprh, Aff3, Agpat4, Agrn, Akap11, Ankrd46, Anln, Ap3m1, Apbb1, Apbb1ip, Armc9, Armcx1, Arrdc3, Atg4b,
Atmin, Atp2a2, Atp5if1, Atp5mc3, Atp5po, Atp6v0e2, Atp8a2, Aurka, Bcap31, Bend6, Bin1, Bmpr2, Cab39, Hpca, Camk2g, Ccdc136, Cd99l2, Cer1, Chga, Chid1, Chrna4, Clstn3, Cnr1, Cntnap1, Copg2,
Cops6, Cox7a2l, Cryab, Csrp1, Cuedc2, Cyfip2, Dbnl, Dctn2, Ddx39a, Dop1b, Dusp26, Dvl1, E2f6, Ecel1, Edf1, Eef2, Eif4g3, Eml2, Endod1, Epha8, Ephb2, Eppk1, Esd, FAM127C, Fam135b,
Fam98c, Fastk, Flnb, Flot2, Flywch2, Fnbp1, Frmd5, G3bp2, Gabbr2, Gars1, Gas1, Glt8d1, Gmfb, Gng11, Gng3, Got1, Gpr37, Grina, Gsk3b, Guk1, H2az1, Haghl, Herc2, Hgsnat, Hmx3,
Hspa4l, Hspb7, Hspd1, Hspe1, Hsph1, Htr2c, Idh3b, Idh3g, Ids, Ik, Ipo4, Isca1, Itfg1, Kazn, Kidins220, Kif1a, Kif5c, Kifc2, Klf7, Klhdc10, Klhl11, Kndc1, Lmtk3, LOC100129361, Lonp2,
Lrpap1, Lrpprc, Lta4h, Ltn1, Lynx1, Maea, Magee1, Map4k2, Mapk8ip1, Mapk8ip2, Mapk9, Mast1, Mcrip2, Megf8, Mib2, Mrps15, Mycbp2, Myh11, Naca, Nae1, Nap1l2, Ncald, Ncaph2, Nckap1, Ndufa12,
Ndufa6, Ndufa9, Ndufs8, Ndufv2, Nefl, Nmnat2, Nol12, Nop56, Npdc1, Nsfl1c, Nsg1, Nudt11, Ogdh, Ogfod1, Olig1, Omg, Oprl1, P4hb, Pafah1b1, Pank4, Pcsk1n, Pdcd6ip, Pex5l, Pglyrp1, Pgm2l1,
Phf1, Picalm, Pmvk, Pnkd, Praf2, Prrc2a, Psmb1, Psmb7, Psmd1, Ptges3, Ptpn5, Ptprcap, Pttg1, Rab24, Rab6b, Rabepk, Ran, Ranbp1, Rasgrf1, Rbms3, Reep5, Reps1, Ring1, Rnf112, Rnf130,
Rnf14, Rnf208, Snurf, Rp9, Rph3a, Rpl10, Rpl13a, Rpl19, Rpl26, Rpl27a, Rpl6, Rps11, Rps14, Rps16, Rps20, Rps24, Rps25, Rps26, Rps27a, RPS4Y1, Rps6, Rps7, Rps8, Sars1, Sart3,
Scn2b, Scoc, Secisbp2, Sema4f, Sez6l2, Sgk1, Sgtb, Six3, Skp1, Slain1, Slc25a11, Slc30a9, Slc35h1, Slc72a1, Slc7a4, Smarca2, Smchd1, Snap47, Snx3, Socs5, Specc1, Spock1, Spryd3, Srp54a, Ssbp3,
Ssh3, Ssr1, Sst, Stim1, Stip1, Stmn3, Stoml2, Sucla2, Suclg1, Sult4a1, Sumo1, Syngr3, Tafa5, Tbl3, Tcea2, Timm8b, Tm2d3, Tmod2, Tnfrsf21, Tor1aip2, Tprg1l, Tpt1, Trappc6b, Trim2, Trim3,
Trim32, Tro, Trpc4ap, Tspan2, Tspan6, Tspan7, Tspyl4, Ttc3, Tuba1b, TUBA3E, Tubb2a, Ube4b, Ubr4, Uchl1, Uhmk1, Unc5a, Usp14, Vdac3, Vps41, Vti1b, Wnt9a, Ywhab, Zdbf2, Zdhhc20, ZNF358
